GO term: apical junction assembly
Species: Mus musculus
Database: Gene Ontology annotations
Description: The formation of an apical junction, a functional unit located near the cell apex at the points of contact between epithelial cells composed of the tight junction, the zonula adherens junction and the desmosomes, by the aggregation, arrangement and bonding together of its constituents.
Identifier: GO:0043297
Synonyms: apical junction complex assembly
Parent terms: is a cell-cell junction assembly
Child terms with annotated genes: zonula adherens assembly (2); bicellular tight junction assembly (33)
Aspect: biological process
Evidence codes: IBA biological aspect of ancestor; IDA direct assay; IEA electronic annotation; IMP mutant phenotype; ISO sequence orthology; ISS sequence or structural similarity

Genes annotated directly (8):
- Cldn19 (claudin 19): acts upstream of or within, IMP PMID:15883201 | involved in, IBA
- Ctnna1 (catenin alpha 1): acts upstream of or within, IMP (occurs in neuroblast (sensu Vertebrata); occurs in cerebral cortex ventricular layer) PMID:16543460; IMP (occurs in epidermis suprabasal layer) PMID:22411810
- Fbf1 (Fas binding factor 1): involved in, ISS; IEA; ISO
- Pkn2 (protein kinase N2): involved in, IDA PMID:20974804; IEA; ISO
- Rhoa (ras homolog family member A): involved in, IDA PMID:20974804; IEA; ISO
- Rhoc (ras homolog family member C): involved in, IDA PMID:20974804; IEA; ISO
- Vcl (vinculin): involved in, ISO
- Wdr1 (WD repeat domain 1): involved in, IEA; ISO

Further genes annotated to more specific terms (35):
Dlg1, Cgn, Cldn1, Cdh5, Esam, Pof1b, Pard3, Dlg5, Marveld3, Frmpd2, Arl2, Ocln, Actn4, Cldn6, Abi2, Marveld2, Cldn9, Ramp2, Pdcd6ip, Srf, Cdh1, Itgb1, Rab13, Grhl2, Ocel1,
Cldn3, Afdn, Tbcd, Slc39a9, Micall2, Mpp7, Pecam1, Ect2, Pak2, Wnt11
